Organism: Homo sapiens
Source: Rat Genome Database Pathway Ontology annotations
Evidence codes: IEA electronic annotation

Genes annotated directly (1):
- DAO (D-amino acid oxidase): IEA from KEGG

Pathway: D-arginine and D-ornithine metabolic pathway
Those metabolic reactions involving D-arginine and D-ornithine as depicted in the KEGG diagram.
Identifier: PW:0000082
Parent terms: is a metabolic pathway of other amino acids
